Organism: Homo sapiens
Source: Harmonizome dataset Reactome Pathways 2014
Set type: pathway

Genes (51):
APCS, APOA1, APOA4, APP, B2M, CALCA, CST3, FGA, GSN, H2AB1, H2AC14, H2AC18, H2AC20, H2AC4, H2AC6, H2AC7, H2AX, H2AZ1, H2BC1, H2BC11, H2BC12, H2BC12L, H2BC13, H2BC14, H2BC15,
H2BC17, H2BC21, H2BC26, H2BC3, H2BC4, H2BC5, H2BC9, H3-3A, H3C1, H3C15, H4C1, HSPG2, IAPP, INS, ITM2B, LTF, LYZ, MFGE8, NPPA, ODAM, PRL, SAA1, SEMG1, SNCA, TGFBI,
TTR

Gene list: Amyloids
